Organism: Homo sapiens
Source: ChEA3 tissue library, upper GI
Content: genes co-expressed with the factor in samples of this tissue

Co-expressed genes (300):
ZNF486, ZC3H11D, SGK3, PUS7L, OR7E46P, ZBTB8B, CDKL5, CLEC4C, AC073551.1, ACBD7, CYB5R5, PLEKHH2, PDE6A, OR7E29P, FAM221A, CFAP69, AHI1, FGD2, MAB21L3, OPA3, HTN1, CCDC15, KLRD1, RPL7P50, AC136612.1,
TMC2, RGSL1, RILPL2, CLN5, HMGXB4, MTX3, RP3-399J4.2, KCNV1, ZNF431, HTRA4, RPS6P21, TSLIG3C, C2CD3, IGHVII-30-43, USP33, XAF1, EFCAB11, RP11-111M22.2, GNRHR2, HESX1, GPR82, C8orf44-SGK3, ATXN3, GOLGA6L22, TBC1D8B,
CCDC122, TMEM45A, LPIN1, C5AR2, RPL30P4, NCMAP, TMEM192, AL132640.1, DMAC2L, RBIS, MTRFR, CALU, METTL2B, FOXL2NB, EFCAB5, AC008759.1, RPS27L, SCT, PARP15, TRIM69, TBC1D27P, FCAR, AC073333.1, UBA52P8, RPS27P27,
SPTLC3, ZNF506, ATG10, ZNF124, MOGAT3, KCNJ15, SPATA6L, ASTN2, SIDT1, WDPCP, KIR3DX1, RNFT2, HNRNPA1P54, PHF24, FDPSP8, RCN2, RP11-153M7.3, RP11-256K7.1, CCDC30, VASH2, RILPL1, ZNF37A, FBXO15, MCF2L2, FKBP14,
CRX, LYRM7, FCRL5, PRL, CLEC4E, TMEM212, INTU, NKTR, SPP2, HERC2P8, RP11-1016B18.1, PTGIR, ASPA, LIPC, DAPK2, FGF23, KPNA5, AMY1C, PTMAP6, HERC2P5, MYO15A, RP11-393I2.2, SLC35E3, SULT1B1, SLFN12L,
PLEKHA5, FSIP2, MTO1, FRK, CCL22, VSTM4, AC010412.1, AC022405.1, HLA-DQA1, REXO1L1P, FYB2, ZNF791, CYP46A1, MAPDA, RFTN2, MPV17L, SZT2, C15orf40, TFPI, DCAF4L2, OAF, FAM228B, CYSLTR1, FAM241A, SLC13A3,
MIPOL1, CNOT2, GYG2P1, UNC13C, RPAP2, USHBP1, RBM22P2, RPLP2, RPL19P13, SHISAL2A, ZBTB37, CCDC125, RP11-641C17.4, MS4A10, ZNG1C, FBXW10, SPINK9, GID4, MORC4, C4orf36, RP11-311P8.2, TYW5, ORC6, CACNA1A, TPT1P11,
ATP6V0A2, IDO2, ARSG, ORAI2, ADAM32, ODAPH, SLC7A14, RAB12, DDX55, RPS6KA5, RP11-546B8.3, RPL30P12, NEDD4, IGFN1, RP11-804M7.1, RPS5P7, ZNF567, BCLAF1P1, TADA2A, DNAJC21, ABCC9, CCDC169, OPHN1, UNGP1, TTC7B,
CFAP54, BLMH, LYPD5, ST8SIA1, ZNF471, TRAPPC3L, ZNF114, CASP16P, REL, TYRO3, SINHCAFP2, SUPT20HL1, CA5A, NECTIN4-AS1, COQ6, EPC1, NODAL, RP11-331G2.6, CFAP74, BAZ2B, TNFRSF13C, CTD-2521M24.4, RPL15P20, PCDHA4, FADS6,
ZNF383, ZNF347, TRIM73, GRIPAP1, CATSPERG, RASEF, RP11-286N22.8, AP4S1, CTC-543D15.1, PRSS40A, GLIPR1L2, TUBBP2, DYNAP, CTSC, PECAM1, AC131056.6, BLM, RP1-145M24.1, TPH2, TMEM69, RPS6P20, GDPGP1, RP11-545E8.1, ANKS4B, RPL5P32,
COX4I1P1, OLA1P2, DDX25, CHST12, A1BG, CACNB4, CDKL1, CCL5, FTO, SLC4A5, SCD5, AP1M1, TMTC3, COL13A1, ACTR3C, ZNF713, ARHGAP15, EEF1B2P7, AP000347.2, ZNF714, DENND2A, SYTL2, AC104634.3, MR1, GSDMB,
GTF2IRD1P1, L2HGDH, HEPACAM, EIF1P5, TPR, ASB4, ZKSCAN3, KCNJ2, ATP6V0E1P2, FMO9P, TRIM72, ZNF302, SLC35F4, PGBD4, GRAMD4P3, RP11-536C10.20, SCAI, HYKK, CCNC, EFR3B, TPRXL, RPL21P120, RP5-901A4.4, DRC8, KCNC2

Transcription factor: ZNF430 (zinc finger protein 430)
